Organism: Homo sapiens
Source: Harmonizome dataset CCLE Cell Line Gene Expression Profiles
Set type: cell line
Association: gene-cell line associations by differential expression of gene across cell lines
Measurement: gene expression by microarray

High expression (196):
SFTPB, ATP11A, DDX47, VPS52, LMO7, RANBP9, CDC42EP3, HLA-G, NSUN7, LMO3, BOD1L1, LPIN2, ZNF90, NGEF, NKX2-1-AS1, ARHGAP20, SDR16C5, PNLDC1, IFNA8, LOC100652770, PI4K2B, ST3GAL5, NEBL, ESYT3, SFTA3,
AFAP1-AS1, DERA, SCEL, TCEA3, STK39, IL37, SFTPA2, CMAS, ENPP5, FBP1, SLAIN2, TLX1, WFDC10B, MBOAT2, TRAV39, GOLT1B, SLFN13, ACOXL, MC4R, MNT, RASA1, STING1, PYROXD1, SPINK2, UBC,
HNRNPLL, RAPH1, TMEM128, DNTTIP1, ADK, MERTK, WBP11, UNG, HOPX, ZNF117, CERT1, FUCA1, CCDC186, SLC68A1, ERGIC2, AEBP2, MPRIP, PDS5A, RORC, LOC643085, BLID, CAVIN2, ALG10, CTSF, ADD1,
LAP3, UBE2K, CAB39, CCDC91, GNLY, MCUR1, TMEM33, PON3, SLC37A2, CD55, HOXD1, PFKFB2, CASP8, PMCHL1, DLG5, UNC5CL, BLOC1S4, WFDC3, LOC100507217, SNTN, TMEM61, ARHGAP42, MBIP, MGST1, B3GNT6,
NAPSA, ARHGAP44, FMO5, RP1, SEMA4B, BTBD10, HPS3, REEP3, RIPK1, SEMA4C, PLEKHA5, DEK, PHLDA2, SLC30A9, FBXL5, SLC34A2, CTSD, AFF4, NKX2-1, KIAA1191, AQP3, ADGRF5, WBP2NL, DUSP6, EDNRA,
RECQL, UBE2W, KCNMB4, CFLAR, ACO1, VSTM2L, KLRF1, IPO8, NELFE, MED28, SMIM14, TEX12, SLC6A3, IFITM10, POLK, ATP13A4, SLC6A14, CA13, SEMA3A, LOC285889, RUFY1, TRIM55, B3GALT4, HAUS3, LINC00319,
HOOK2, NLRP12, SPRED1, ZC2HC1A, MIR29C, CDC25B, TOX4, VSIG10, ST8SIA1, F13A1, POC1B, LIPH, FLOT1, RNF181, FGD4, VSIG1, NSD2, ASB3, SPX, UTS2, LPCAT1, SLC35A5, MRPS35, LOC93622, CLIC1,
KLHL5, SLC60A1, RYR1, STS, KCNS3, ACSL5, MET, ZNF680, STK32A, BRPF3, KRAS, C16orf89, LOC100506314, VEZT, ZDHHC17, BTC, CYP2B7P, FBLN7, UBA3, UNC93B1, CUEDC1

Low expression (521):
SLC25A6 KRTAP4-8 MYLK3 GMNC IL3RA TAAR3P EMD SPATA31F2P ATP5MC1 MYH2 SLC26A6 GPX5 ZNF503-AS2 GARIN6 TDP1 FLNA EFCAB11 SLC35F4 SIGLECL1 GSK3A CCDC38 VAT1L SNHG9 AMER1 SMCR5
HOXD4 DEFB127 GPR15 GRIN2D RIMS4 HSD3B1 LYPD4 OLFM2 ENTPD1 DRD5 LRTM2 PDE1C KLRG1 CLDN6 POLR2A GNL3L UCN3 C10orf67 PPP1R9B UCK2 OR10A4 SERPINA2 ZSWIM1 FGF22 MYRF-AS1
ULBP3 GFOD2 TAS1R2 TAAR5 HUWE1 LPAR3 WFDC11 PODN GIPC3 DTHD1 CACNA1S LINC00301 SCN7A DRC11 CRELD2 CLEC4GP1 FABP4 LOC100289092 NDUFB1 NRG3 GABRQ CDH6 NKD1 LSAMP FMO1
GRIN3B SCARF2 CA4 FRG2C NR1I2 ITPK1 NTM FSTL4 SLC4A1 DPF1 SCAF1 LINC00485 SYNDIG1 SLC39A9 CALCA DMP1 PLPPR5 GATA1 ADAMTS2 UCP3 ECSIT FBXO39 WAS MBLAC1 GRM2
SCARB1 MAB21L1 KCTD16 SYN1 DNAJC24 PTH1R MIEF1 KIF6 RGS6 TMEM201 HPD RASIP1 PTCH2 CLEC4E SOX10 OR10H3 OLFM3 RASD2 CCDC116 SLIRP IGKC PDE6G KANK3 GCK FBXL13
MAS1L KRT25 TMEM174 CLTCL1 IL19 APOBEC1 CSNK1G2-AS1 IGSF8 HPYR1 HCRTR2 SRF TOMM70 TIGD4 BPIFA3 CACNA1B DPM3 CDX1 B4GALNT1 RAG2 LILRB2 LKAAEAR1 VWA5B2 CAAP1 RHBDD3 CDH8
M1AP TRAV8-1 ZNF41 WWC2-AS2 HOXA11 GPATCH3 LYG2 PPM1F CTAG2 CNIH1 SHISA7 DUSP8 RCOR2 SEMA3G GLRA2 GUCA1C GNAO1 SPAG5-AS1 ENHO ADAMTS9-AS1 FCER1G DAB1 VCF2 ATP5MJ GOT2
PIK3CG DQX1 ADARB2 ANKRD54 SLC5A12 KCNE1 FAIM2 LRRC8D RGS1 POLR2F SLC22A17 SFRP4 CIMIP6 VRTN SMTN SPATA31F1 SLC17A2 FN3K SYNGAP1 TEKT1 IDI2 SEPTIN4 POMT2 SLC26A10P SQLE
LOC100505711 MUSK PIGH IFT74 PHLDB3 GRIN3A RNASE3 TAC3 CPT1A MICAL3 VIPAS39 HTR6 HOXC12 AIF1 ST8SIA3 CARTPT TOMM22 FSTL5 PMP2 NFKBIB PLD4 ASCL1 LOC100507670 PREX1 FGD5
PROSER3 USH1C EXOC3L2 APOM SDF2L1 SF3A1 DIO1 FYB1 C1QBP FSAF1 FSCB LOC100505650 SLC25A35 PCSK1 HOXB9 CNTD1 PPEF1 CSDC2 TAL1 CCDC190 POLR2G KIAA0930 OR5E1P HDAC10 CCDC121
LMTK1 B3GAT1 CCDC54 PLTP KNG1 FOXR1 ATP4B GLT1D1 FMO2 TCTA TBX5 CDO1 LOC440028 LOC100507477 MRO AHSA1 KCNB2 ERVW-1 PACC1 AMZ1 PCDHB17P PLAA TRAV24 DRD2 SLC17A7
SCN2B SLC24A4 UBA1 HAS1 NIFK LOC100506289 MTA1 RPTN MS4A7 RRN3 DNM1P46 ADCYAP1R1 RUNDC3A MRTFA HCCAT5 IQUB FLYWCH1 CCDC63 CDPF1 OR7C2 SLC10A1 TSNARE1 FCER1A CD8B PLCXD1
LINC00304 FLI1 PIK3R6 KCNK3 ODAPH OPN4 ERICH4 TRIM15 EFCC1 F13B LRRC4C SLC2A9 MEP1B ITIH6 ARMC12 KCNC1 DLX5 LYSET ASIC1 CBLL2 NLGN2 TEK CILP CIMAP3 TUFM
ZBED4 GLRX5 SSMEM1 KDM5D TRAF3 SMO FBXO40 MTSS1 TTBK1 MMP2 EIF2B2 ZC3H7B KCTD4 ZMAT5 NECTIN1 C20orf202 MYPOP DHX30 CDX2 MUC2 ZFAT ACOD1 DCXR KCNN1 PLAC9
GNRH2 KRT35 DGCR5 FANCD2OS PLA2G7 SPATA8 SLC25A42 UPK3A PPP6R2 OR7A5 PCDH10 HOXB8 BFSP2 BRSK2 H4C4 CXCL14 DKFZP434A062 SAA3P OR10J1 RPPH1 UQCR10 TUBA8 LOC100506691 LOC100131347 CLNK
HSD17B10 TRMT10C LHFPL3 NEU2 NTSR1 KAZN ZNF865 CARMN MYCL CIRBP-AS1 SEMA6C KRTAP4-2 CENPT SCO2 TSNAXIP1 FLJ32955 FPR3 ADD2 TRIM3 PROK1 PPBP TRIM10 NTRK3 ZMYND10 LOC286114
HCN4 KIAA1755 LOC100652972 MANF OR2F2 MMP11 DIP2C-AS1 ALG12 CAMK1G LOC100506813 LINC00593 HCCS TENM1 DDHD1 HTR3C IBSP GSG1 RASL10A GBGT1 ZFP64 HVCN1 LSAMP-AS1 MIR4500HG TEX56P ABCG8
OXER1 FXYD1 KREMEN2 CUBN ISLR2 CYYR1 ROS1 TRABD RGS8 PDHA1 CACNA1H MLIP SFTPC KRT33B MAGEA10 TRPC7 LINC01551 LGI3 TMEM163 IMMP1L CERCAM HAO1 LOC100507564 KLK9 SSBP4
PDPN PITPNB C5orf58 MGAT3 MYBPC1 KCNA4 PART1 PCDHGC5 RTBDN VIPR2 KRTAP3-1 NIT2 B3GALT1 LOC648987 GP5 AP2A1 GABRA1 SVEP1 ISLR KCTD15 NAT2 NID2 ALKBH1 ZIC5 DDT
TRDN XXYLT1 DIXDC1 ENTR1 GNPNAT1 CRTAC1 PHGDH PRELP DLGAP3 ELN IGSF9B YLPM1 TRPM6 INTS10 SNAP29 DCST1 HES5 FOXH1 LOC100506207 TRAV26-2 KBTBD6 DNAH10 LILRB3 SNU13 KCNK15
TRMT61A CA1 LILRB1 MS4A12 SLC6A7 FANCC GRIN2A CAV3 EIF2S1 SLC5A4 SLC30A2 ZNF324B FGF17 ENGASE ATF5 IRF8 IGFBP1 ADAM18 SLC28A3 TTLL10 TSSK2

Gene list: RERFLCAD1
cell line derived from lung (Cancer Cell Line Encyclopedia)
